Organism: Mus musculus
Source: Gene Ontology annotations
Aspect: biological process
Evidence codes: IDA direct assay; IMP mutant phenotype

Genes annotated directly (2):
- Lcn2 (lipocalin 2): involved in, IDA PMID:16377569; IMP PMID:20550936
- Slc22a17 (solute carrier family 22 (organic cation transporter), member 17): involved in, IMP PMID:16377569

GO term: siderophore transport
The directed movement of siderophores, low molecular weight Fe(III)-chelating substances, into, out of or within a cell, or between cells, by means of some agent such as a transporter or pore.
Identifier: GO:0015891
Synonyms: iron-siderophore transport; siderophore-iron transport
Parent terms: is a iron coordination entity transport
